RPE (Homo sapiens): relations recorded in curated interaction databases

RPE interacts with ACLY (BioGRID) [PMID 26344197]; ADSL (BioGRID) [PMID 26344197]; ADSS2 (BioGRID) [PMID 26344197]; AKT1 (BioGRID) [PMID 26344197]; AKT2 (BioGRID) [PMID 26344197]; AKT3 (BioGRID) [PMID 26344197]; ALDH2 (BioGRID) [PMID 26344197]; ALDH5A1 (BioGRID) [PMID 26344197]; ALDOB (BioGRID) [PMID 26344197]; APOD (IntAct/BioGRID) [PMID 26186194, 28514442, 33961781]; CDK2 (BioGRID) [PMID 26344197]; CDK5 (BioGRID) [PMID 26344197]; CLU (IntAct/BioGRID) [PMID 26186194, 28514442, 33961781]; CTH (BioGRID) [PMID 26344197]; DNM1 (BioGRID) [PMID 26344197]; DNM2 (BioGRID) [PMID 26344197]; DNM3 (BioGRID) [PMID 26344197]; DPYD (BioGRID) [PMID 26344197]; EXOSC10 (BIND/IntAct/BioGRID/HPRD) [PMID 15231747]; G6PD (BioGRID) [PMID 26344197]; GPX4 (BioGRID) [PMID 33961781]; IDE (BioGRID) [PMID 26344197]; IMPA2 (BioGRID) [PMID 26344197]; MAGI3 (BioGRID) [PMID 26344197]; MAP2K1 (BioGRID) [PMID 26344197].
RPE interacts with MAP2K2 (BioGRID) [PMID 26344197]; MAT1A (BioGRID) [PMID 26344197]; MRI1 (BioGRID) [PMID 22939629]; NANOG (BioGRID) [PMID 26687479]; NRBP1 (BioGRID) [PMID 26344197]; NSUN6 (BioGRID) [PMID 26344197]; NUTF2 (BioGRID) [PMID 26344197]; PGK2 (BioGRID) [PMID 26344197]; PKN2 (BioGRID) [PMID 26344197]; PLEKHF2 (IntAct/BioGRID) [PMID 32296183]; POU5F1 (BioGRID) [PMID 26687479]; PPCS (BioGRID) [PMID 26344197]; PRKACA (BioGRID) [PMID 26344197]; PRKACB (BioGRID) [PMID 26344197]; PRNP (IntAct/BioGRID) [PMID 29791485]; RBKS (BioGRID) [PMID 26344197]; RHOA (BioGRID) [PMID 26344197]; RPIA (BioGRID) [PMID 26344197]; SOD1 (BioGRID) [PMID 26344197]; TALDO1 (BioGRID) [PMID 26344197]; TEC (BioGRID) [PMID 26344197]; TKT (BioGRID) [PMID 26344197]; TLE3 (BioGRID) [PMID 26344197]; TRAP1 (BioGRID) [PMID 26344197]; TRIO (BioGRID) [PMID 26344197].
RPE interacts with UPP1 (BioGRID) [PMID 26344197]; XYLB (BioGRID) [PMID 26344197].